Organism: Homo sapiens
Source: ChEA3, Enrichr query co-occurrence library
Content: the 300 genes that most often appear with the factor in gene lists submitted for enrichment analysis

Co-occurring genes (299):
EGR1, ZNF419, ZNF549, DDIT3, ZNF772, ZNF669, ZNF134, NCOA3, COLEC11, ZNF91, ZNF776, ZNF416, DDIT4, LRIG1, FOS, PCDHB16, CHAC1, ZNF528, ZNF14, ZSCAN18, IFIT3, ZNF234, TP53INP1, TRAF3, ZNF320,
JUN, HOOK2, DUSP12, ZNF701, SERPINB8, ATF3, ZNF226, ZNF264, SESN2, ASNS, PDPK1, NCOA7, ZNF274, ZNF417, PTP4A3, GDF15, KLF4, ZNF160, VSIG2, ZNF256, ZNF329, ZNF551, MELTF, ID3, SLC7A11,
FEM1C, ZNF557, ZNF550, PPP1R15A, SRCAP, ZNF573, CDKN1A, IRF7, ZNF583, PXDN, TRIM13, ZIK1, IFIT2, ZNF566, ZNF845, JUNB, THBS1, DHX8, ZNF606, ZNF577, ZNF568, GADD45B, ZNF548, CHD6, GADD45A,
ZNF627, ZNF83, POLR1B, ZNF331, HECA, ID1, ZNF394, ITM2C, BHLHE40, SGK1, NEURL1, ZNF43, HHAT, AURKB, FADS1, ZNF211, HNRNPU, H1-0, DUSP5, ZNF223, ZNF426, ZNF671, ZNF486, PRNP, TRIB3,
GDPD1, CREBRF, ISG20, DDR2, FGFR1, ZNF543, ZNF615, SLC38A1, ZNF432, TXNIP, ZNF222, ZNF570, ZNF682, SYTL2, CITED2, PCK2, KLHL24, ZNF600, ADM, DLEC1, DPYSL2, SSTR2, ZNF420, NREP, ZNF483,
POLR2D, ZNF350, ZNF569, ULK1, CEBPB, PHLDA1, RHOB, ARID3A, NIBAN1, EXO5, MXD1, ZFP30, HMOX1, SMAD3, CELSR1, ZNF585B, HOOK1, CADPS2, ZFP14, PDE4D, CBLB, ZNF493, ZNF529, MRTFA, MTHFR,
FZD9, FKBP14, ZFP36, CPEB4, KCNMA1, SATB1, IFIT1, COX19, NRP1, XAF1, BCL6, ZNF429, ZNF324, ZNF611, GALNT3, CPA4, ABCA1, SLC2A3, ALDH1L2, USP49, ZNF792, ZNF562, ZNF786, ZNF468, ZNF470,
ZNF430, AHNAK2, PLPPR3, BCL3, PIGU, IRS2, POPDC1, PITRM1, MYC, MAPK13, ZNF530, ATOSA, LRRFIP1, DDOST, KDM3A, GARS1, CSTB, BTG1, TRIB1, C3, ZNF12, ZNF189, ZNF75A, LPAR1, ZNF8,
ADM2, TNFRSF12A, ZNF354A, ZNF585A, ZNF791, ZNF652, ZNF345, ZKSCAN1, GCLM, MTHFD2, TSC22D3, NUBPL, ZNF605, ZNF567, CIRBP, JAG1, ZMAT3, PKN1, BIRC3, OGT, H1-2, ABCB1, ZNF555, CLMN, KDM6B,
SLC4A4, FOSB, JDP2, ZSCAN12, CMBL, VEGFA, ZNF544, FANCA, HELZ2, SERPINE2, NOTCH1, TNFSF10, XRCC2, TSHZ3, ARID5B, IRF1, VCAN, ZNF586, ZNF227, ERAP2, VLDLR, NBEA, TXNRD1, GNPDA1, TMEM106A,
STC2, SNAPC1, SLC43A2, MAFB, STRIP2, UPP1, H2BC5, ZNF283, CCN2, EFNA2, RGS2, MYO3B, MIGA1, HACD4, ANTXR2, IGF1R, SLFN5, SMIM29, KLF9, LCOR, MORN4, ZNF780B, ZNF440, DUSP19, FOXO1,
GPAT3, ICAM1, SOCS2, KLF10, NFKBIZ, RPS6KA2, PSAT1, CEMIP2, ZNF579, ZNF253, ZNF17, ZNF383, IFI44L, ZNF844, N4BP2, LFNG, PDE4B, PARP12, POLR1G, AHR, IFRD1, PTGR2, NDRG1, GOLGA8A

Transcription factor: ZNF773 (zinc finger protein 773)
